# xylosyl alpha-1,3-xylosyltransferase activity

Organism: Bos taurus
Source: Gene Ontology annotations
Aspect: molecular function
Evidence codes: IEA electronic annotation

Catalyzes the reaction: UDP-alpha-D-xylose + [protein with EGF-like domain]-3-O-(alpha-D-xylosyl-(1->3)-beta-D-glucosyl)-L-serine = UDP + [protein with EGF-like domain]-3-O-(alpha-D-xylosyl-(1->3)-alpha-D-xylosyl-(1->3)-beta-D-glucosyl)-L-serine. The enzyme, found in animals and insects, is involved in the biosynthesis of the alpha-D-xylosyl-(1->3)-alpha-D-xylosyl-(1->3)- beta-D-glucosyl trisaccharide on epidermal growth factor-like (EGF- like) domains.

Genes annotated directly (1):
- XXYLT1 (xyloside xylosyltransferase 1): enables, IEA

Identifier: GO:0140560
Parent terms: is a UDP-xylosyltransferase activity
